# Progressive Renal Failure with Hypertension

Organism: Rattus norvegicus
Source: Rat Genome Database disease ontology annotations
Evidence codes: ISO sequence orthology

Genes annotated directly (1):
- Calca (calcitonin-related polypeptide alpha): ISO PMID:15928032

Identifier: DOID:9000070
Synonyms: AORF; Nephritis, Familial, without Deafness or Ocular Defect; Nephropathy, Familial; Renal Failure, Adult-Onset; RFH1
Parent terms: is a Hypertensive Nephropathy
